Organism: Candidozyma auris
Source: Gene Ontology annotations
Aspect: molecular function
Evidence codes: IEA electronic annotation

Genes annotated directly: enables, IEA (7):
B9J08_003664, CJI97_000027, CJI97_001356, CJI97_003582, CJI97_003739, CJI97_004018, CJI97_005432

GO term: proton-transporting ATP synthase activity, rotational mechanism
Enables the synthesis of ATP from ADP and phosphate by the transfer of protons from one side of a membrane to the other by a rotational mechanism driven by a gradient according to the reaction: ADP + phosphate + 5 H+(out) => ATP + H2O + 4 H+(in).
Identifier: GO:0046933
Synonyms: hydrogen ion transporting ATP synthase activity, rotational mechanism
Parent terms: is a proton channel activity; is a ligase activity
